Organism: Homo sapiens
Source: miEAA, miRTarBase mature

microRNAs (4):
- hsa-miR-335-5p
- hsa-miR-744-5p
- hsa-miR-760
- hsa-miR-106b-3p

microRNA set: URB1
